Gene group: Glutamyl-tRNA amidotransferase subunits
Species: Homo sapiens
Database: HGNC gene groups
Description: References: PMID:19805282.
Identifier: HGNC group 1663

Members (3):
- GATB (glutamyl-tRNA amidotransferase subunit B)
- GATC (glutamyl-tRNA amidotransferase subunit C)
- QRSL1 (glutaminyl-tRNA amidotransferase subunit QRSL1)
